Organism: Homo sapiens
Source: Harmonizome
Gene-disease associations curated from genetic association studies

normogonadotropic anovulatory infertility: FSHR
  disease cluster belonging to disease group reproduction (Genetic Association Database)
haemophilia: F9
impaired glucagon suppression: KCNJ11
  disease cluster belonging to disease group other (Genetic Association Database)
sulfasalazine, adverse effects of: NAT2
  disease cluster belonging to disease group immune (Genetic Association Database)
human elite athletic performance: ACTN3
  disease cluster belonging to disease group normalvariation (Genetic Association Database)
oligospermia: AR, CFTR, SHBG
ichthyosis: FLG
  An abnormality of the skin characterized the presence of excessive amounts of dry surface scales on the skin resulting from an abnormality of keratinization. (Human Phenotype Ontology, HP_0008064)
altitude sickness; anoxia: EPAS1
  disease cluster belonging to disease group other (Genetic Association Database)
mucopolysaccharidosis i: IDUA
  A mucopolysaccharidosis characterized by a deficiency of the lysosomal enzyme alpha-L-iduronidase. (Human Disease Ontology, DOID_12802)
5' cpg island hypermethylation: SFN
  disease cluster belonging to disease group cancer (Genetic Association Database)
lichen sclerosus: IL1RN
  disease cluster belonging to disease group other (Genetic Association Database)
kidney transplant; tacrolium pharmacokinetic: ABCB1, CYP3A4
  disease cluster belonging to disease group pharmacogenomic (Genetic Association Database)
ards: ACE, SFTPB, VEGFA
  A respiratory failure that results from diffuse injury to the endothelium of the lung (as in sepsis, chest trauma, massive blood transfusion, aspiration of the gastric contents, or pneumonia) and is characterized by pulmonary edema with an abnormally high amount of protein in the edematous fluid and by difficult rapid breathing and hypoxemia. (Human Disease Ontology, DOID_11394)
genetic markers: HFE
  disease cluster belonging to disease group other (Genetic Association Database)
anodontia;: IRF6
malaria; parasitemia: TLR1, TLR6, TLR9
  disease cluster belonging to disease group infection (Genetic Association Database)
alopecia: AR, CYP19A1
  A hypotrichosis that is characterized by a loss of hair from the head or body. (Human Disease Ontology, DOID_987)
toddlers externalizing behavior: DRD4
  disease cluster belonging to disease group unknown (Genetic Association Database)
sexual dysfunctions, psychological: ADAMTS19, EPC1, MDGA2, PVALB
intelligence: CCKAR, CNTN4, CTSD, DEPDC5, ELSPBP1, ZNF365
  The ability to learn and to deal with new situations and to deal effectively with tasks involving abstractions. (Experimental Factor Ontology, EFO_0004337)
otosclerosis: ACE, AGT, AGTR1, COL1A1, RELN, TGFB1
  Formation of spongy bone in the labyrinth capsule which can progress toward the STAPES (stapedial fixation) or anteriorly toward the COCHLEA leading to conductive, sensorineural, or mixed HEARING LOSS. Several genes are associated with familial otosclerosis with varied clinical signs. (Experimental Factor Ontology, EFO_0004213)
colon polyps: APC, FMO3, MUTYH, MYH1
  abnormal tissue masses that protrude into the lumen of the colon and are tethered to the wall of the colon (Mammalian Phenotype Ontology, MP_0003269)
hypertriglyceridemia; pregnancy complications: APOA5
  disease cluster belonging to disease group metabolic (Genetic Association Database)
penicillins allergy: IL13, IL4
  disease cluster belonging to disease group immune (Genetic Association Database)
abacavir hypersensitivity: HLA-B, HSPA1L
  disease cluster belonging to disease group normalvariation (Genetic Association Database)
gliomas: RB1, TP53
beryllium disease: HLA-DPB1, HLA-DQB1, HLA-DRB1
  disease cluster belonging to disease group other (Genetic Association Database)
bacterial peritonitis: CCL2
  disease cluster belonging to disease group infection (Genetic Association Database)
pneumoconiosis, coal workers': GSTM1, GSTT1, OGG1, SOD2
  disease cluster belonging to disease group infection (Genetic Association Database)
paclitaxel pharmacokinetics: ABCB1, CYP2C8, CYP3A4, CYP3A5
  disease cluster belonging to disease group pharmacogenomic (Genetic Association Database)

Collection: GAD Gene-Disease Associations
